BX-912
Homo sapiens, KEA3, KinomeScan library

Content: kinases bound by a drug in KINOMEscan assays

Kinases bound (285):
PDPK1, NEK1, GAK, EPHA3, CAMK1D, CIT, SYK, MP2K3, VRK2, ACVR2A, PI42C, CHEK1, JAK2, MAP3K11, DCLK1, PIP5K1A, PLK3, MET, RIPK1, PTK2B, NEK9, EIF2AK2, ROCK2, IRAK4, MKNK2,
CDK2, MAPK10, VGFR1, MELK, ERBB3, EGFR, SIK3, SIK1, NDR1, VGFR2, TTK, INSR, PAK4, TXK, IRAK1, LCK, RPS6KA3, RPS6KA1, MP2K4, MUSK, TBK1, MAP3K15, MP2K1, CSNK1A1, MERTK,
MLCK, PHKG1, RIOK1, MAPKAPK5, MAP3K20, RIOK3, NUAK1, SRPK2, M4K3, BMX, CDK4, MAP4K2, TNK1, CAMK2A, DAPK1, STK17A, NEK3, NEK4, FYN, NEK5, CDKL1, MAP3K9, CAMK2B, AURKA, IKBKB,
PTK2, MK09, BMPR1B, MYLK2, KPCD, CAMK1G, NUAK2, MAP3K7, EIF2AK4, FGFR1, PKNB, CLK1, ALK, STK11, TNNI3K, GRK4, PIK3CA, MAP4K4, DCLK3, PLK2, HIPK2, PI4KB, MAP4K5, CDK7, SBK1,
BLK, KPCD3, KPCE, CILK1, YES1, NEK7, STK24, M4K1, M3K12, MAPK4, STK3, RIOK2, CDC42BPG, ERK3, MARK3, TNIK, AMPK, ACVR2B, TAOK1, ULK3, CLK2, PGFRA, ITK, AXL, BMPR2,
PFCDPK1, RPS6KB1, PAK5, FES, PRP4K, CHUK, MARK2, TIE1, KCC2D, KPCT, PKN1, M3K13, IKBKE, NTRK1, GRK7, NIM1K, MYLK4, HCK, CSK, KPCD1, FGFR2, STK16, PLK1, CSF1R, CHEK2,
STK17B, PIP5K1C, OSR1, STK10, EPHA1, STK36, TNK2, ABL1, PAK2, MAP3K10, CDK16, CLK4, ZAP70, CDKL5, FRK, AURKC, JAK3, KPCI, PIP4K2B, FER, JAK1, TEK, SIK2, CSNK2A2, STK33,
FLT4, MYO3A, CDK13, M3K5, DYRK2, LIMK1, CSNK2A1, SRC, IRAK3, NTRK3, MAP3K19, MAPK8, PLK4, MAP3K3, LATS2, EPHB6, DAPK2, RPS6KA5, ERN1, MST1, ULK2, PGFRB, NEK6, NTRK2, SLK,
KPCL, MP2K6, FLT3, SRPK3, CDK15, SRPK1, STK26, PAK6, MARK4, RIPK4, MINK1, TAOK3, FGFR4, RET, PTK6, KKCC1, COQ8B, ABL2, DAPK3, IGF1R, AAK1, SRMS, CDKL2, EPHA7, CDK5,
BTK, GRK1, BRSK2, STK25, DYRK1B, TAOK2, MAP3K4, SBK3, TYK2, TSSK1B, BMP2K, ULK1, KPCD2, TEC, MARK1, INSRR, M3K6, DMPK, MAPK15, LRRK2, HIPK4, CAMKK2, HIPK3, RPS6KA6, NEK2,
LATS1, CDK14, CAMK1, PKAC, BRSK1, MYLK, DSTYK, DYRK1A, GSK3B, M3K2, PKN2, FGR, FGFR3, ROCK1, ANKK1, MAP3K1, MK13, KIT, PRKX, PIK3C2G, HIPK1, PHKG2, AURKB, PAK3, RPS6KA2,
MP2K2, CSNK1A1L, MATK, RPS6KA4, KGP2, TLK1, PAK1, MP2K5, WEE2, LYN
